Relations of Homo sapiens TFPT in curated interaction databases, through Pathway Commons

TFPT interacts with ACAA1 (BioGRID) [PMID 33961781]; ACTB (BioGRID) [PMID 33961781]; ACTL6A (BioGRID) [PMID 17721549]; ACTR5 (IntAct/BioGRID) [PMID 17721549, 26496610, 33961781]; ACTR8 (IntAct/BioGRID) [PMID 16230350, 17721549, 24981860, 33961781]; ALDH7A1 (BioGRID) [PMID 33961781]; APP (BioGRID) [PMID 21832049]; AR (BIND) [PMID 16137620]; ATF2 (BIND) [PMID 15546613]; BLVRA (BIND) [PMID 16137620]; BMAL1 (IntAct/BioGRID) [PMID 27173435]; BMI1 (BioGRID) [PMID 33961781]; BRCA1 (BioGRID) [PMID 33961781]; BRCC3 (BioGRID) [PMID 33961781]; BRD2 (BioGRID) [PMID 31753913]; BRD3 (BioGRID) [PMID 31753913]; C19orf25 (IntAct/BioGRID) [PMID 32296183]; C1QBP (BioGRID) [PMID 33961781]; C4orf46 (IntAct/BioGRID) [PMID 25416956, 33961781]; CARM1 (BIND) [PMID 16137620]; CAVIN1 (IntAct/BioGRID) [PMID 27173435]; CCDC122 (IntAct/BioGRID) [PMID 27173435]; CCDC57 (IntAct/BioGRID) [PMID 32296183]; CCDC6 (BioGRID) [PMID 33961781]; CCDC85B (BioGRID) [PMID 33961781].
TFPT interacts with CCDC93 (IntAct/BioGRID) [PMID 27173435]; CCHCR1 (IntAct/BioGRID) [PMID 27173435]; CCNDBP1 (IntAct/BioGRID) [PMID 26186194, 27107012, 28514442, 33961781]; CCP110 (BioGRID) [PMID 33961781]; CDC6 (BIND) [PMID 16109380]; CDCA7L (IntAct/BioGRID) [PMID 25416956]; CENPQ (BioGRID) [PMID 33961781]; CEP170 (BioGRID) [PMID 33961781]; CLDN11 (BIND) [PMID 15924147]; CLOCK (IntAct/BioGRID) [PMID 27173435]; CNN1 (IntAct/BioGRID) [PMID 27107012]; CREBBP (BIND) [PMID 15829968]; CSNK2A1 (BioGRID) [PMID 33961781]; CSNK2A2 (BioGRID) [PMID 33961781]; CSNK2B (BioGRID) [PMID 33961781]; CTC1 (BioGRID) [PMID 33961781]; CTNNB1 (BIND) [PMID 15829968]; DCAF1 (BioGRID) [PMID 33961781]; DCAF11 (BioGRID) [PMID 33961781]; DDIT4L (IntAct/BioGRID) [PMID 27107012]; DEUP1 (IntAct/BioGRID) [PMID 25416956]; DYDC1 (IntAct/BioGRID) [PMID 25416956]; DZIP3 (IntAct/BioGRID) [PMID 27173435]; E2F4 (BIND) [PMID 11799067, 15525513, 15782160]; EAF1 (IntAct/BioGRID) [PMID 17395368].
TFPT interacts with EAF2 (IntAct/BioGRID) [PMID 17395368]; EIPR1 (IntAct/BioGRID) [PMID 27173435]; ELL (IntAct/BioGRID) [PMID 17395368]; ENTR1 (IntAct/BioGRID) [PMID 25416956, 33961781]; EP300 (BIND) [PMID 16137620]; ESR1 (IntAct/BioGRID) [PMID 31527615]; ETV3 (BioGRID) [PMID 33961781]; FBXL6 (BioGRID) [PMID 33961781]; FGG (BioGRID) [PMID 33961781]; GCC2 (BioGRID) [PMID 33961781]; GGPS1 (BioGRID) [PMID 33961781]; GIT1 (BioGRID) [PMID 33961781]; GIT2 (IntAct/BioGRID) [PMID 27173435]; GOLGA5 (IntAct/BioGRID) [PMID 27173435]; GRIPAP1 (IntAct/BioGRID) [PMID 27173435, 33961781]; GTF2I (BioGRID) [PMID 24981860]; H4C1 (BioGRID) [PMID 30804502]; H4C11 (BioGRID) [PMID 30804502]; H4C12 (BioGRID) [PMID 30804502]; H4C13 (BioGRID) [PMID 30804502]; H4C14 (BioGRID) [PMID 30804502]; H4C15 (BioGRID) [PMID 30804502]; H4C16 (BioGRID) [PMID 30804502]; H4C2 (BioGRID) [PMID 30804502]; H4C3 (BioGRID) [PMID 30804502].
TFPT interacts with H4C4 (BioGRID) [PMID 30804502]; H4C5 (BioGRID) [PMID 30804502]; H4C6 (BioGRID) [PMID 30804502]; H4C8 (BioGRID) [PMID 30804502]; H4C9 (BioGRID) [PMID 30804502]; HAUS1 (IntAct/BioGRID) [PMID 25416956]; HAUS5 (BioGRID) [PMID 33961781]; HAUS6 (IntAct/BioGRID) [PMID 27173435]; HMG20A (IntAct/BioGRID) [PMID 27173435]; HMGA1 (BIND) [PMID 15924147]; HNF4A (BIND) [PMID 14988562]; IFT122 (BioGRID) [PMID 33961781]; IFT140 (BioGRID) [PMID 33961781]; INO80 (BioGRID) [PMID 17721549, 21303910, 24981860, 33961781]; INO80B (IntAct/BioGRID) [PMID 16230350, 17721549, 33961781]; INO80C (BioGRID) [PMID 17721549, 33961781]; INO80D (IntAct/BioGRID) [PMID 16230350, 17721549, 24981860, 33961781]; INO80E (IntAct/BioGRID) [PMID 16230350, 17721549, 18922472, 21303910, 24981860, 33961781]; INSYN1 (BioGRID) [PMID 33961781]; IQGAP3 (BioGRID) [PMID 33961781]; JUN (BIND) [PMID 15546613]; KAT5 (BIND) [PMID 15829968]; KBTBD6 (BioGRID) [PMID 33961781]; KBTBD7 (BioGRID) [PMID 33961781]; KCMF1 (BioGRID) [PMID 33961781].
TFPT interacts with KRBA1 (BioGRID) [PMID 33961781]; KRT19 (IntAct/BioGRID) [PMID 25416956]; LAMB1 (BioGRID) [PMID 33961781]; LAMB2 (BioGRID) [PMID 33961781]; LMO2 (IntAct/BioGRID) [PMID 25416956]; LRRC46 (IntAct/BioGRID) [PMID 26186194, 28514442, 33961781]; MAX (IntAct/BioGRID) [PMID 27173435]; MBD3 (BIND) [PMID 14633992]; MCM5 (BIND) [PMID 16109380]; MCRS1 (IntAct/BioGRID) [PMID 16230350, 17721549, 24981860, 33961781]; MECP2 (BIND) [PMID 14633992]; MED1 (BIND) [PMID 16137620]; MID2 (BioGRID) [PMID 33961781]; NACC2 (BioGRID) [PMID 33961781]; NCKAP5L (IntAct/BioGRID) [PMID 27173435]; NCOA1 (BIND) [PMID 16137620]; NCOA2 (BIND) [PMID 16137620]; NCOA3 (BIND) [PMID 16137620]; NFRKB (BioGRID) [PMID 17721549, 24981860, 33961781]; NUF2 (IntAct/BioGRID) [PMID 27173435]; OIP5 (IntAct/BioGRID) [PMID 27173435]; ORC1 (BIND) [PMID 16109380]; ORC2 (BIND) [PMID 15910003, 16109380]; ORC4 (BIND) [PMID 16109380]; OSBPL3 (BioGRID) [PMID 33961781].
TFPT interacts with PEX7 (BioGRID) [PMID 33961781]; PHF21A (IntAct/BioGRID) [PMID 27173435]; PHLDB3 (IntAct/BioGRID) [PMID 27173435]; PIM1 (IntAct/BioGRID) [PMID 25416956]; PIN1 (IntAct/BioGRID) [PMID 32296183]; PKN3 (IntAct/BioGRID) [PMID 27173435]; POLR1D (BioGRID) [PMID 33961781]; POLR2A (BIND) [PMID 15899964]; POMP (BioGRID) [PMID 33961781]; PPP2CA (BioGRID) [PMID 33961781]; PPP2R1A (BioGRID) [PMID 33961781]; PPP2R1B (BioGRID) [PMID 33961781]; PPP2R2A (BioGRID) [PMID 33961781]; PPP2R2D (BioGRID) [PMID 33961781]; PPP2R3B (BioGRID) [PMID 33961781]; PRPS2 (BioGRID) [PMID 33961781]; PSMB1 (IntAct/BioGRID) [PMID 32296183]; PSMD9 (IntAct/BioGRID) [PMID 27173435]; QTRT2 (BioGRID) [PMID 33961781]; RABEP1 (IntAct/BioGRID) [PMID 27173435]; RABGAP1L (IntAct/BioGRID) [PMID 27173435]; RABGEF1 (IntAct/BioGRID) [PMID 27173435]; RAD51 (BioGRID) [PMID 33961781]; RALBP1 (IntAct/BioGRID) [PMID 25416956, 28514442, 33961781]; RBL2 (BIND) [PMID 15525513].
TFPT interacts with RCN2 (BioGRID) [PMID 33961781]; RCOR1 (IntAct/BioGRID) [PMID 27173435]; RGL3 (BioGRID) [PMID 33961781]; RGPD5 (BioGRID) [PMID 33961781]; RGPD6 (BioGRID) [PMID 33961781]; RICTOR (BioGRID) [PMID 33961781]; RNF40 (BioGRID) [PMID 33961781]; RPGRIP1 (IntAct/BioGRID) [PMID 25416956]; RPRD1A (IntAct/BioGRID) [PMID 27173435]; RUNDC3A (IntAct/BioGRID) [PMID 16189514, 25416956]; RUVBL1 (BIND/IntAct/BioGRID) [PMID 15829968, 17721549, 28514442, 33961781]; RUVBL2 (IntAct/BioGRID) [PMID 17643375, 17721549, 28514442, 33961781]; SAV1 (BioGRID) [PMID 33961781]; SBF1 (BioGRID) [PMID 33961781]; SERPINB13 (BIND) [PMID 15829968]; SETX (BioGRID) [PMID 33961781]; SGF29 (IntAct/BioGRID) [PMID 26186194, 28514442, 33961781]; SMARCA1 (BioGRID) [PMID 22939629]; SNAP29 (BioGRID) [PMID 33961781]; SNX29 (BioGRID) [PMID 33961781]; SP1 (BIND) [PMID 15838506]; STK3 (IntAct/BioGRID) [PMID 25416956, 32296183]; STRN (IntAct/BioGRID) [PMID 27173435]; TAF1 (BIND) [PMID 15899964, 15988478]; TANGO6 (BioGRID) [PMID 33961781].
TFPT interacts with TBCCD1 (BioGRID) [PMID 33961781]; TBP (BIND) [PMID 16137620]; TCF7L2 (BioGRID) [PMID 33961781]; TFIP11 (IntAct/BioGRID) [PMID 25416956, 27107012, 31515488]; THAP11 (IntAct/BioGRID) [PMID 27173435]; TP53 (BIND) [PMID 16009130]; TP73 (BIND) [PMID 15893728]; TPM1 (IntAct/BioGRID) [PMID 25416956, 25910212]; TPM2 (IntAct/BioGRID) [PMID 32296183]; TPM3 (IntAct/BioGRID) [PMID 16189514, 25416956, 25910212, 27107012, 32296183, 33961781]; TRAF1 (IntAct/BioGRID) [PMID 27107012]; TRIM27 (BioGRID) [PMID 33961781]; TRIM5 (BioGRID) [PMID 33961781]; TRPM3 (BioGRID) [PMID 33961781]; TUBA1A (BioGRID) [PMID 33961781]; TUBB8 (BioGRID) [PMID 33961781]; TUFT1 (IntAct/BioGRID) [PMID 27173435]; UCHL5 (IntAct/BioGRID) [PMID 17721549, 18922472, 19615732, 24981860, 26186194, 28514442 and 1 more]; VPS50 (IntAct/BioGRID) [PMID 27173435]; VPS51 (IntAct/BioGRID) [PMID 27173435]; VPS53 (IntAct/BioGRID) [PMID 27173435]; XPO1 (BioGRID) [PMID 26673895]; XRCC5 (BIND) [PMID 15910003]; YEATS4 (IntAct/BioGRID) [PMID 27173435]; YY1 (IntAct/BioGRID) [PMID 17721549, 24981860, 27705803, 33961781, 35140242].
TFPT interacts with ZBTB20 (BioGRID) [PMID 33961781]; ZCCHC10 (BioGRID) [PMID 33961781]; ZNF638 (BioGRID) [PMID 33961781].
TFPT is in a complex with ACTL6A (IntAct) [PMID 14681455, 20971067, 21303910, 23979016, 24792115, 25016522 and 4 more]; ACTR5 (IntAct) [PMID 14681455, 20971067, 21303910, 23979016, 24792115, 25016522 and 4 more]; ACTR8 (IntAct) [PMID 14681455, 20971067, 21303910, 23979016, 24792115, 25016522 and 4 more]; INO80 (IntAct) [PMID 14681455, 20971067, 21303910, 23979016, 24792115, 25016522 and 4 more]; INO80B (IntAct) [PMID 14681455, 20971067, 21303910, 23979016, 24792115, 25016522 and 4 more]; INO80C (IntAct) [PMID 14681455, 20971067, 21303910, 23979016, 24792115, 25016522 and 4 more]; INO80D (IntAct) [PMID 14681455, 20971067, 21303910, 23979016, 24792115, 25016522 and 4 more]; INO80E (IntAct) [PMID 14681455, 20971067, 21303910, 23979016, 24792115, 25016522 and 4 more]; MCRS1 (IntAct) [PMID 14681455, 20971067, 21303910, 23979016, 24792115, 25016522 and 4 more]; NFRKB (IntAct) [PMID 14681455, 20971067, 21303910, 23979016, 24792115, 25016522 and 4 more]; RUVBL1 (IntAct) [PMID 14681455, 20971067, 21303910, 23979016, 24792115, 25016522 and 4 more]; RUVBL2 (IntAct) [PMID 14681455, 20971067, 21303910, 23979016, 24792115, 25016522 and 4 more]; UCHL5 (IntAct) [PMID 14681455, 20971067, 21303910, 23979016, 24792115, 25016522 and 4 more]; YY1 (IntAct) [PMID 14681455, 20971067, 21303910, 23979016, 24792115, 25016522 and 4 more].